Organism: Homo sapiens
Source: Gene Ontology annotations
Aspect: biological process
Evidence codes: IC inferred by curator; IDA direct assay; IEA electronic annotation; ISS sequence or structural similarity; NAS non-traceable author statement

Genes annotated directly (4):
- CALR (calreticulin): involved in, IEA
- ATP1A1 (ATPase Na+/K+ transporting subunit alpha 1): involved in, IDA PMID:11546672
- ATP1A3 (ATPase Na+/K+ transporting subunit alpha 3): involved in, NAS PMID:11546672
- ATP1A2 (ATPase Na+/K+ transporting subunit alpha 2): involved in, IC PMID:14742675; ISS (has input ouabain; occurs in cardiac muscle cell); IEA

Further genes annotated to more specific terms (1):
RAD51

GO term: response to glycoside
Any process that results in a change in state or activity of a cell or an organism (in terms of movement, secretion, enzyme production, gene expression, etc.) as a result of a glycoside stimulus.
Identifier: GO:1903416
Parent terms: is a response to oxygen-containing compound
Child terms with annotated genes: response to glucoside (1)
